# endo-1,3(4)-beta-glucanase activity

Organism: Nakaseomyces glabratus CBS 138
Source: Gene Ontology annotations
Aspect: molecular function
Evidence codes: IEA electronic annotation

Catalysis of the endohydrolysis of (1->3)- or (1->4)-linkages in beta-D-glucans when the glucose residue whose reducing group is involved in the linkage to be hydrolyzed is itself substituted at C-3. Substrates include laminarin, lichenin and cereal D-glucans.

Genes annotated directly (1):
- CAGL0M04565g: enables, IEA

Identifier: GO:0052861
Parent terms: is a beta-glucanase activity
